Gene list: TG(20:5(5Z,8Z,11Z,14Z,17Z)/20:5(5Z,8Z,11Z,14Z,17Z)/o-18:0)
Species: Homo sapiens
Database: Harmonizome dataset HMDB Metabolites of Enzymes
Link: http://www.hmdb.ca/metabolites/HMDB55792
Set type: metabolite
Association: protein-metabolite associations by manual literature curation
Measurement: association by literature curation

Genes (34):
MGLL CPT1B APOC3 LIPF LIPC APOA4 DGAT2 PLB1 CPT2 CPT1A MOGAT2 CEL CES1 PNPLA3 APOA5 APOE LPL PNLIPRP2 MTTP MOGAT3 PNLIPRP1 CD36 PNLIP APOB DGAT1
LIPG PNPLA4 LIPE APOA1 MOGAT1 LIPA P4HB CETP SLC27A1
